GAD Gene-Disease Associations
Organism: Homo sapiens
Source: Harmonizome
Gene-disease associations curated from genetic association studies

CCND1 (advanced colorectal cancer; disease cluster belonging to disease group cancer (Genetic Association Database))
AR (complete androgen insensitivity syndrome and sertoli cell adenoma; disease cluster belonging to disease group other (Genetic Association Database))
NR3C1 (body composition and muscle strength; disease cluster belonging to disease group metabolic (Genetic Association Database))
GABRA6 (lipids; obesity; glucose; cortisol; disease cluster belonging to disease group metabolic (Genetic Association Database))
F2, F5 (neoplasms; thromboembolism; venous thrombosis; disease cluster belonging to disease group cancer (Genetic Association Database))
TNF (endotoxemia; hypersensitivity; inflammation; disease cluster belonging to disease group unknown (Genetic Association Database))
MMACHC (amino acid disorder, nos; amino acid metabolism, inborn errors; hyperhomocysteinemia; disease cluster belonging to disease group unknown (Genetic Association Database))
HLA-DRB1, MBL2 (arthritis; arthritis, rheumatoid; rheumatoid arthritis; disease cluster belonging to disease group immune (Genetic Association Database))
GSTM1, GSTT1 (drug-induced liver injury, chronic)
FCGR2A, FCGR3A, FCGR3B (lupus erythematosus; periodontitis; disease cluster belonging to disease group immune (Genetic Association Database))
APOE (lupus vasculitis, central nervous system)
GH1 (growth hormone secretion and height; disease cluster belonging to disease group metabolic (Genetic Association Database))
ACE, APOE, F2, F5, IL6, MTHFR (apoplexy; ischemic attack, transient; stroke; transient ischemic attack; disease cluster belonging to disease group cardiovascular (Genetic Association Database))
HPRT1, ITPA, TPMT (inflammatory bowel disease, nos; inflammatory bowel diseases; leukopenia; disease cluster belonging to disease group unknown (Genetic Association Database))
IFNG, IL10 (lymphadenitis; tuberculosis; tuberculosis, pulmonary; disease cluster belonging to disease group infection (Genetic Association Database))
HFE (alzheimer disease; alzheimer's disease; hemochromatosis; disease cluster belonging to disease group neurological (Genetic Association Database))
GSTM1, GSTT1 (dyslipidemias; hypertension; disease cluster belonging to disease group metabolic (Genetic Association Database))
RPL11, RPL35A, RPL5, RPS14, RPS16, RPS24 (diamond-blackfan anemia; A congenital hypoplastic anemia that is characterized by anemia (low red blood cell counts) with decreased erythroid progenitors in the bone marrow and has_material_basis insufficient levels of red blood cells due to bone marrow dysfunction. (Human Disease Ontology, DOID_1339))
CYP1A1, CYP2E1, EPHX1, GSTM1, GSTP1, GSTT1 (hodgkin's disease; non-hodgkin's lymphoma; disease cluster belonging to disease group cancer (Genetic Association Database))
ITGB3 (asthma; allergy; disease cluster belonging to disease group immune (Genetic Association Database))
ACE, CYP2C9 (kidney failure, chronic; proteinuria; disease cluster belonging to disease group renal (Genetic Association Database))
ATN1, ATXN1, DMPK (carotid artery intima-media thickness; spinocerebellar ataxia; huntington's disease; myotonic dystrophy; disease cluster belonging to disease group cardiovascular (Genetic Association Database))
MMP1, MMP2 (oral cancer; oral submucous fibrosis; disease cluster belonging to disease group cancer (Genetic Association Database))
BRAF (thyroid cancer; hashimoto thyroiditis; disease cluster belonging to disease group cancer (Genetic Association Database))
NOD2 (crohn disease; crohn's disease; spondylarthropathies; disease cluster belonging to disease group immune (Genetic Association Database))
IL6 (birth weight; chorioamnionitis; infection; inflammation; disease cluster belonging to disease group infection (Genetic Association Database))
MEFV (abdominal pain; amyloidosis; arthritis; familial mediterranean fever; fever; disease cluster belonging to disease group unknown (Genetic Association Database))
IRAK4 (recurrent bacterial infections; Increased susceptibility to bacterial infections, as manifested by recurrent episodes of bacterial infection. (Human Phenotype Ontology, HP_0002718))
FGF23 (fibrous dysplasia; A bone remodeling disease that results_in the destruction of normal bone and replacing it with fibrous bone tissue. (Human Disease Ontology, DOID_0080031))
CYP1A2, CYP2B6, CYP2C19, CYP2C9, CYP3A5 (cardiovascular diseases; myocardial infarction; stroke; disease cluster belonging to disease group cardiovascular (Genetic Association Database))
